NDUFA7 (Homo sapiens): relations recorded in MSigDB transcription factor motif sets

NDUFA7 has its expression controlled by ARNT; MAX; MYC.